GO term: absorption of visible light
Species: Mus musculus
Database: Gene Ontology annotations
Description: The reception of a (visible light) photon by a cell, visible light being defined as having a wavelength within the range 380-780 nm.
Identifier: GO:0016038
Parent terms: is a light absorption
Aspect: biological process
Evidence codes: IBA biological aspect of ancestor; IEA electronic annotation; ISO sequence orthology; ISS sequence or structural similarity

Genes annotated directly (3):
- Opn1mw (opsin 1 (cone pigments), medium-wave-sensitive (color blindness, deutan)): involved in, ISS; IBA
- Opn1sw (opsin 1 (cone pigments), short-wave-sensitive (color blindness, tritan)): involved in, ISS; IBA; IEA; ISO
- Rho (rhodopsin): involved in, ISS; IBA; IEA; ISO
